# nucleotide transmembrane transport

Organism: Caenorhabditis elegans
Source: Gene Ontology annotations
Aspect: biological process
Evidence codes: IEA electronic annotation

The directed movement of nucleotide across a membrane.

Genes annotated directly (1):
- slc-25A32 (Mitochondrial folate transporter/carrier): involved in, IEA

Further genes annotated to more specific terms (12):
- ant-1.1 (ADP/ATP translocase)
- ant-1.2 (ADP/ATP translocase)
- ant-1.3 (ADP/ATP translocase)
- ant-1.4 (ADP/ATP translocase)
- C47E12.2 (ADP/ATP translocase)
- dif-1 (Protein dif-1)
- F25B4.7 (ADP/ATP translocase)
- pst-1 (Adenosine 3'-phospho 5'-phosphosulfate transporter 1)
- pst-2 (Adenosine 3'-phospho 5'-phosphosulfate transporter 2)
- R07E3.4 (ADP/ATP translocase)
- slc-25A51 (Solute carrier family 25 member 51)
- T09F3.2 (uncharacterized protein)

Identifier: GO:1901679
Synonyms: nucleotide membrane transport
Parent terms: is a nucleotide transport; is a transmembrane transport
Child terms with annotated genes: FAD transmembrane transport (1); NAD transmembrane transport (1); mitochondrial ADP transmembrane transport (8); 3'-phospho-5'-adenylyl sulfate transmembrane transport (2); pyrimidine nucleotide import into mitochondrion (1); mitochondrial ATP transmembrane transport (8)
